Disease: Walker-Warburg syndrome
Species: Homo sapiens
Database: Rat Genome Database disease ontology annotations
Description: A congenital muscular dystrophy that is characterized by hypotonia, seizures, severe intellectual and developmental disability, eye abnormalities and early death and has material basis in mutations in multiple genes including POMT1, POMT2, ISPD, FKTN, FKRP, and LARGE1.
Identifier: DOID:0050560
Synonyms: alpha dystroglycanopathies; Chemke syndrome; MEB (Muscle-Eye-Brain) Syndrome; Muscle Eye Brain Disease; Muscle-Eye-Brain Diseases; Muscular Dystrophy, Limb-Girdle, Autosomal Recessive, With Mental Retardation
Parent terms: is a congenital muscular dystrophy; is a autosomal recessive disease; is a syndrome; is a Hereditary Eye Diseases; is a Cobblestone Lissencephaly
Child terms with annotated genes: congenital muscular dystrophy-dystroglycanopathy type A (18); Congenital Muscular Dystrophy with Central Nervous System Involvement (1)
Evidence codes: EXP inferred from experiment; IAGP association of genotype and phenotype; ISO sequence orthology; ISS sequence or structural similarity

Genes annotated directly (15):
- AQP4 (aquaporin 4): ISO PMID:20680099
- CELSR1 (cadherin EGF LAG seven-pass G-type receptor 1): IAGP from ClinVar PMID:25741868
- COL4A1 (collagen type IV alpha 1 chain): ISS from MouseDO
- CRPPA (CDP-L-ribitol pyrophosphorylase A): EXP from CTD PMID:22522420
- DAG1 (dystroglycan 1): EXP from CTD; ISO PMID:18923033; ISO PMID:24824861
- DDX3X (DEAD-box helicase 3 X-linked): IAGP from ClinVar PMID:25741868
- FKRP (fukutin related protein): EXP from CTD; IAGP from ClinVar PMID:11592034; IAGP from ClinVar PMID:11741828; 26 more
- FKTN (fukutin): EXP from CTD; IAGP from ClinVar; IAGP from ClinVar PMID:10545611; 25 more
- LARGE1 (LARGE xylosyl- and glucuronyltransferase 1): EXP from CTD; IAGP from ClinVar PMID:25741868
- POMGNT1 (protein O-linked mannose N-acetylglucosaminyltransferase 1 (beta 1,2-)): EXP from CTD; IAGP from ClinVar; IAGP PMID:11709191; 11 more
- POMGNT2 (protein O-linked mannose N-acetylglucosaminyltransferase 2 (beta 1,4-)): EXP from CTD; ISO PMID:26060116
- POMT1 (protein O-mannosyltransferase 1): EXP from CTD; IAGP from ClinVar PMID:12369018; IAGP PMID:12369018; 11 more
- POMT2 (protein O-mannosyltransferase 2): EXP from CTD; IAGP PMID:15894594; IAGP from ClinVar PMID:25741868
- RXYLT1 (ribitol xylosyltransferase 1): EXP from CTD; IAGP from ClinVar PMID:25741868
- TSPAN1 (tetraspanin 1): IAGP from ClinVar; IAGP from ClinVar PMID:12588800; IAGP from ClinVar PMID:25741868; 1 more

Genes annotated directly: EXP from CTD (4):
- B3GALNT2 (beta-1,3-N-acetylgalactosaminyltransferase 2)
- B4GAT1 (beta-1,4-glucuronyltransferase 1)
- GMPPB (GDP-mannose pyrophosphorylase B)
- POMK (protein O-mannose kinase)

Further genes annotated to more specific terms (3):
- CACNB1 (calcium voltage-gated channel auxiliary subunit beta 1)
- LOC126863158
- PMS2 (PMS1 homolog 2, mismatch repair system component)
